Organism: Homo sapiens
Source: Enrichr library HuBMAP ASCT plus B augmented w RNAseq Coexpression
Set type: marker genes of a cell type
Resource: https://hubmapconsortium.github.io/ccf-asct-reporter/

Genes (100):
- SOX17 (SRY-box transcription factor 17)
- ROBO4 (roundabout guidance receptor 4)
- AQP1 (aquaporin 1 (Colton blood group))
- AQP7 (aquaporin 7)
- GIPC2 (GIPC PDZ domain containing family member 2)
- MMRN2 (multimerin 2)
- C1R (complement C1r)
- DNASE1L3 (deoxyribonuclease 1L3)
- FABP4 (fatty acid binding protein 4)
- ASPN (asporin)
- CALCRL (calcitonin receptor like receptor)
- COL6A3 (collagen type VI alpha 3 chain)
- PTPRB (protein tyrosine phosphatase receptor type B)
- FMOD (fibromodulin)
- ERG (ETS transcription factor ERG)
- VCAM1 (vascular cell adhesion molecule 1)
- COL15A1 (collagen type XV alpha 1 chain)
- C7 (complement C7)
- RBMS3 (RNA binding motif single stranded interacting protein 3)
- SYNPO (synaptopodin)
- CLEC3B (C-type lectin domain family 3 member B)
- MEDAG (mesenteric estrogen dependent adipogenesis)
- C6 (complement C6)
- POSTN (periostin)
- CDH5 (cadherin 5)
- C1QTNF5 (C1q and TNF related 5)
- ITGA1 (integrin subunit alpha 1)
- CFI (complement factor I)
- TIE1 (tyrosine kinase with immunoglobulin like and EGF like domains 1)
- GJA4 (gap junction protein alpha 4)
- GPR4 (G protein-coupled receptor 4)
- IGFBP7 (insulin like growth factor binding protein 7)
- ADH1B (alcohol dehydrogenase 1B (class I), beta polypeptide)
- SELE (selectin E)
- FMO2 (flavin containing dimethylaniline monoxygenase 2)
- CFH (complement factor H)
- SELP (selectin P)
- NOTCH4 (notch receptor 4)
- C1S (complement C1s)
- MGP (matrix Gla protein)
- PODN (podocan)
- NNMT (nicotinamide N-methyltransferase)
- ABCA6 (ATP binding cassette subfamily A member 6)
- OLFML1 (olfactomedin like 1)
- LUM (lumican)
- DPT (dermatopontin)
- ADGRL4 (adhesion G protein-coupled receptor L4)
- TNS1 (tensin 1)
- CYYR1 (cysteine and tyrosine rich 1)
- CD93 (CD93 molecule)
- BGN (biglycan)
- CD34 (CD34 molecule)
- ADCY4 (adenylate cyclase 4)
- EMCN (endomucin)
- FGD5 (FYVE, RhoGEF and PH domain containing 5)
- RHOJ (ras homolog family member J)
- FHL5 (four and a half LIM domains 5)
- LYVE1 (lymphatic vessel endothelial hyaluronan receptor 1)
- LRRC32 (leucine rich repeat containing 32)
- PALMD (palmdelphin)
- BCL6B (BCL6B transcription repressor)
- COX4I2 (cytochrome c oxidase subunit 4I2)
- ACVRL1 (activin A receptor like type 1)
- CLEC14A (C-type lectin domain containing 14A)
- CPED1 (cadherin like and PC-esterase domain containing 1)
- MRC1 (mannose receptor C-type 1)
- LAMA4 (laminin subunit alpha 4)
- ABCA8 (ATP binding cassette subfamily A member 8)
- ANGPTL1 (angiopoietin like 1)
- SHE (Src homology 2 domain containing E)
- MYCT1 (MYC target 1)
- IL33 (interleukin 33)
- ECSCR (endothelial cell surface expressed chemotaxis and apoptosis regulator)
- MEOX2 (mesenchyme homeobox 2)
- ACTA2 (actin alpha 2, smooth muscle)
- ADGRF5 (adhesion G protein-coupled receptor F5)
- A2M (alpha-2-macroglobulin)
- CCL21 (C-C motif chemokine ligand 21)
- GGT5 (gamma-glutamyltransferase 5)
- MYH11 (myosin heavy chain 11)
- FILIP1L (filamin A interacting protein 1 like)
- ABI3BP (ABI family member 3 binding protein)
- TEK (TEK receptor tyrosine kinase)
- COL3A1 (collagen type III alpha 1 chain)
- ECM2 (extracellular matrix protein 2)
- APLNR (apelin receptor)
- CCL14 (C-C motif chemokine ligand 14)
- DCN (decorin)
- TDRD10 (tudor domain containing 10)
- IGF1 (insulin like growth factor 1)
- RAMP3 (receptor activity modifying protein 3)
- ARHGEF15 (Rho guanine nucleotide exchange factor 15)
- VWF (von Willebrand factor)
- SPARCL1 (SPARC like 1)
- COL1A2 (collagen type I alpha 2 chain)
- ADAMTS6 (ADAM metallopeptidase with thrombospondin type 1 motif 6)
- MMRN1 (multimerin 1)
- KDR (kinase insert domain receptor)
- PLVAP (plasmalemma vesicle associated protein)
- FCN3 (ficolin 3)

Gene set: Peritubular Capillary Endothelial Cell (id:500)
